COL24A1 (Homo sapiens): relations recorded in curated interaction databases

COL24A1 interacts with APPBP2 (IntAct/BioGRID) [PMID 25416956, 32296183]; PRNP (BioGRID) [PMID 36543142].